metergoline
Rattus norvegicus, DrugCentral

Targets (11):
- Adra1a (adrenoceptor alpha 1A): pIC50 7.02; gpcr
- Htr1f (5-hydroxytryptamine receptor 1F): pKi 7.7; gpcr
- Htr2b (5-hydroxytryptamine receptor 2B): pKi 9.52; gpcr
- Htr7 (5-hydroxytryptamine receptor 7): pKi 8.2; gpcr
- Htr1b (5-hydroxytryptamine receptor 1B): pKi 7.6; gpcr
- Htr1d (5-hydroxytryptamine receptor 1D): pKi 7.7; gpcr
- Adra1b (adrenoceptor alpha 1B): pKi 6.839; gpcr
- Htr1a (5-hydroxytryptamine receptor 1A): pKi 8.22; gpcr
- Htr6 (5-hydroxytryptamine receptor 6): antagonist; pKi 7.5; gpcr
- Htr2c (5-hydroxytryptamine receptor 2C): pKi 9.52; gpcr
- Htr2a (5-hydroxytryptamine receptor 2A): pKi 9.52; gpcr
